Regulation of Vesicle-Mediated Transport (GO:0060627)
Homo sapiens, Enrichr library GO Biological Process 2026

Set type: genes annotated to a Gene Ontology biological process
Resource: http://www.geneontology.org/

Genes (90):
ABL1 ABL2 AP2S1 ARFGAP1 ATP9A BET1L CD177 CD22 CDH13 CHMP3 CPLANE2 CPLX1 CPLX2 DENND10 DNAJC13 DNAJC5 DOP1B DYNC1LI1 FES GAS1 HAP1 HIP1 HIP1R INPP5F LGI3
LRRK2 LYSET MAP2K1 MAP2K2 MAPK1 MAPK3 MBTPS1 MON2 NRP1 NSF NUMB OPHN1 PACSIN1 PACSIN2 PACSIN3 PICALM PLA2G3 PLD1 PLD2 PLLP PTPN1 RAB11A RAB11B RAB11FIP3 RAB21
RAB25 RAB26 RAB33B RAB37 RAB3B RAB4A RAB4B RALA RIMS2 RINT1 RIT2 RNF139 RUFY1 RUFY2 SCFD1 SEPTIN1 SEPTIN4 SEPTIN5 SGSM3 SH3TC2 SHISA5 SLC30A8 SNX12 SNX17 SPHK1
SRC STON1 STON2 STX4 STXBP5 SYT1 TPCN2 TSC2 USP6 USP7 VAMP2 VAMP4 WDR44 YIPF5 ZFYVE16
